Organism: Gallus gallus
Source: Gene Ontology annotations
Aspect: biological process
Evidence codes: IBA biological aspect of ancestor; IEA electronic annotation

Genes annotated directly (4):
- PKP2 (plakophilin 2): involved in, IEA
- SPOCK1 (SPARC/osteonectin, cwcv and kazal like domains proteoglycan 1): involved in, IBA
- SPOCK2 (SPARC/osteonectin, cwcv and kazal like domains proteoglycan 2): involved in, IBA
- THBS1 (thrombospondin 1): involved in, IEA

Further genes annotated to more specific terms (97):
- A0A8V1AFM6
- ABL1 (ABL proto-oncogene 1, non-receptor tyrosine kinase)
- ACER2 (alkaline ceramidase 2)
- ACTN4 (actinin, alpha 4)
- AGR2 (anterior gradient 2, protein disulphide isomerase family member)
- AJAP1 (adherens junctions associated protein 1)
- ANKRD28 (ankyrin repeat domain 28)
- AP1AR (adaptor related protein complex 1 associated regulatory protein)
- APOA1 (apolipoprotein AI)
- ARHGAP6 (Rho GTPase activating protein 6)
- BCL6 (BCL6 transcription repressor)
- BST1 (bone marrow stromal cell antigen 1)
- C1QBP (complement C1q binding protein)
- CALR (calreticulin)
- CAPN2 (calpain 2)
- CARMIL1 (capping protein regulator and myosin 1 linker 1)
- CASK (calcium/calmodulin dependent serine protein kinase)
- CASS4 (Cas scaffolding protein family member 4)
- CCDC80 (coiled-coil domain containing 80)
- CD36 (CD36 molecule)
- CD3E (CD3 epsilon subunit of T-cell receptor complex)
- CDC42 (cell division cycle 42)
- CDK6 (cyclin dependent kinase 6)
- CIB1 (calcium and integrin binding family member 1)
- COL16A1 (collagen type XVI alpha 1 chain)
- CRK (CRK proto-oncogene, adaptor protein)
- CRKL (CRK like proto-oncogene, adaptor protein)
- CUL5 (cullin 5)
- DLC1 (DLC1 Rho GTPase activating protein)
- DMD (dystrophin)
- DMTN (dematin actin binding protein)
- DOCK5 (dedicator of cytokinesis 5)
- DUSP22 (dual specificity phosphatase 22)
- DUSP3 (dual specificity phosphatase 3)
- ECM2 (extracellular matrix protein 2)
- EFNA5 (ephrin A5)
- EMP2 (epithelial membrane protein 2)
- EPHA1 (EPH receptor A1)
- EPHA3 (EPH receptor A3)
- FAM107A (family with sequence similarity 107 member A)
- FBLN2 (fibulin 2)
- FERMT1 (fermitin family member 1)
- FERMT2 (fermitin family member 2)
- FN1 (fibronectin 1)
- FZD4 (frizzled class receptor 4)
- FZD7 (frizzled class receptor 7)
- GDPD2 (glycerophosphodiester phosphodiesterase domain containing 2)
- GREM1 (gremlin 1, DAN family BMP antagonist)
- ILK (integrin linked kinase)
- IQSEC1 (IQ motif and Sec7 domain 1)
- ITGB1BP1 (integrin subunit beta 1 binding protein 1)
- JAG1 (jagged canonical Notch ligand 1)
- JAK2 (Janus kinase 2)
- JUP (junction plakoglobin)
- KANK1 (KN motif and ankyrin repeat domains 1)
- KDR (kinase insert domain receptor)
- MACF1 (microtubule-actin crosslinking factor 1)
- MELTF (melanotransferrin)
- MMP2 (matrix metallopeptidase 2)
- MYOC (myocilin)
- NEDD9 (neural precursor cell expressed, developmentally down-regulated 9)
- NEXMIF (neurite extension and migration factor)
- NOTCH1 (notch 1)
- NRP1 (neuropilin 1)
- OLFM4 (olfactomedin 4)
- P4HB (prolyl 4-hydroxylase subunit beta)
- PEAK1 (pseudopodium enriched atypical kinase 1)
- PHLDB2 (pleckstrin homology like domain family B member 2)
- PLEKHA2 (pleckstrin homology domain containing A2)
- PPM1F (protein phosphatase, Mg2+/Mn2+ dependent 1F)
- PRKCA (protein kinase C alpha)
- PTEN (phosphatase and tensin homolog)
- PTK2 (protein tyrosine kinase 2)
- PTK2B (protein tyrosine kinase 2 beta)
- PTPRJ (protein tyrosine phosphatase, receptor type J)
- RAC1 (ras-related C3 botulinum toxin substrate 1 (rho family, small GTP binding protein Rac1))
- RCC2 (regulator of chromosome condensation 2)
- RELL2 (RELT like 2)
- RIN2 (Ras and Rab interactor 2)
- RNF7 (ring finger protein 7)
- RREB1 (ras responsive element binding protein 1)
- SDC3 (syndecan 3)
- SEMA3E (semaphorin 3E)
- SKAP1 (src kinase associated phosphoprotein 1)
- SLK (STE20 like kinase)
- SPRY4 (sprouty RTK signaling antagonist 4)
- STK4 (serine/threonine kinase 4)
- TBCD (tubulin folding cofactor D)
- TEK (TEK receptor tyrosine kinase)
- TESK1 (testis associated actin remodelling kinase 1)
- THY1 (Thy-1 cell surface antigen)
- TRIOBP (TRIO and F-actin binding protein)
- UNC13D (unc-13 homolog D)
- UTRN (utrophin)
- VCL (vinculin)
- VEGFA (vascular endothelial growth factor A)
- VIT (vitrin)

GO term: regulation of cell-substrate adhesion
Any process that modulates the frequency, rate or extent of cell-substrate adhesion. Cell-substrate adhesion is the attachment of a cell to the underlying substrate via adhesion molecules.
Identifier: GO:0010810
Parent terms: is a regulation of cell adhesion
Regulates: regulates cell-substrate adhesion
Child terms with annotated genes: regulation of cell-matrix adhesion (61); positive regulation of cell-substrate adhesion (56); negative regulation of cell-substrate adhesion (34); regulation of substrate adhesion-dependent cell spreading (33); regulation of substrate-dependent cell migration, cell attachment to substrate (3)
